lens placode formation involved in camera-type eye formation
Macaca mulatta, Gene Ontology annotations

Establishment and formation of the optic placode, paired ectodermal placodes that become invaginated to form the embryonic lens vesicles.

Identifier: GO:0046619
Synonyms: optic placode formation in camera-type eye; optic placode formation involved in camera-style eye
Parent terms: is a lens placode formation; part of embryonic camera-type eye formation
Aspect: biological process
Evidence codes: IEA electronic annotation

Genes annotated directly (1):
- PROX1 (prospero homeobox 1): involved in, IEA
